Disease: congenital muscular dystrophy-dystroglycanopathy type A9
Species: Xenopus tropicalis
Database: Alliance of Genome Resources disease annotations
Description: A congenital muscular dystrophy-dystroglycanopathy type A that has material basis in homozygous or compound heterozygous mutation in DAG1 on 3p21.31.
Identifier: DOID:0111232
Synonyms: congenital muscular dystrophy-dystroglycanopathy with brain and eye anomalies type A9; MDDGA9; Muscular Dystrophy-Dystroglycanopathy (congenital with brain and eye anomalies), type A, 9; WALKER-WARBURG SYNDROME OR MUSCLE-EYE BRAIN DISEASE, DAG1-RELATED
Parent terms: is a congenital muscular dystrophy-dystroglycanopathy type A
Evidence codes: IEA electronic annotation

Associated genes (1):
- dag1 (dystroglycan 1): implicated via orthology, IEA based on DAG1 (Hsa)
